TG(18:1(11Z)/20:3n6/18:4(6Z,9Z,12Z,15Z))
Homo sapiens, Harmonizome dataset HMDB Metabolites of Enzymes

Link: http://www.hmdb.ca/metabolites/HMDB49465
Set type: metabolite
Association: protein-metabolite associations by manual literature curation
Measurement: association by literature curation

Genes (34):
APOA1 APOA4 APOA5 APOB APOC3 APOE CD36 CEL CES1 CETP CPT1A CPT1B CPT2 DGAT1 DGAT2 LIPA LIPC LIPE LIPF LIPG LPL MGLL MOGAT1 MOGAT2 MOGAT3
MTTP P4HB PLB1 PNLIP PNLIPRP1 PNLIPRP2 PNPLA3 PNPLA4 SLC27A1
